Lung V2 (HLCA)-ann Level 5-Club (Nasal)
Homo sapiens, Enrichr library Azimuth 2023

Set type: marker genes of a cell type
Resource: https://azimuth.hubmapconsortium.org/

Genes (9):
C19orf33, CXCL17, FAM3D, KRT19, KRT8, MUC1, PSCA, S100A14, TACSTD2
